Transcription factor: FOXA1 (forkhead box A1)
Species: Homo sapiens
Database: ChEA3 tissue library, liver
Content: genes co-expressed with the factor in samples of this tissue

Co-expressed genes (300):
PLEKHH1, RAB15, C5, CTPS2, FLRT3, KLB, SPINK1, FGB, AFP, PDIA4, OCLN, MS4A18, AFDN, HSP90B1, AK4, CXCL17, DNAJB11, PDIA5, SLC1A3, SYAP1, ZFHX2, SERPINA7, GPC3, PDIA6, PDIA3,
HNRNPA1P27, MYO6, SMARCA1, MANF, RP11-420K14.1, HSPA5, HYOU1, PWWP3B, ZNF761, SEL1L, GGT3P, CRELD1, ZBTB40, GGTLC5P, COL27A1, RFX6, ZNF189, EBF4, ARHGAP5, HS6ST2, TBC1D3K, PRSS46P, REEP1, CDH1, AC078899.3,
MFSD6L, ZG16, DNAJC3, ZNF160, LGI4, ZNF223, DCAF5, PHF8, SIPA1L1, ERP44, CAPN12, TACC2, NUCB1, CASK, TFCP2L1, RCBTB1, JADE3, KPNA3, HOOK3, LNX2, F11R, NCAPD2P1, PKDCC, ZNF558, GPR160,
DUSP13B, SPINT1, TRIM3, MAGED4B, SDK2, RCC2P6, ZDHHC9, A2M, RAB17, ZNF83, DRAXINP1, ZC3H14, RPS6KA3, ATP2A2, PGR, P2RY6, RP5-1187M17.10, CAMSAP3, H2AP, PARM1, FZD5, CLSTN3, PRDX4, CDKL5, TBL1X,
BCAM, RP3-407E4.2, PRLR, SYTL5, COL4A6, MOV10, ZNF204P, GSTA2, VN1R51P, S100A13, MST1, NEU1, CLDN18, MOSPD1, FAM174B, LAMA1, MIER3, TCAF1, TMEM50B, CRELD2, NECTIN2, OR8Q1P, MAGI1, CALR, ARHGAP8,
ELP1, ZMYM3, PLA2G1B, MAGED1, TRPS1, COL4A5, RPRM, AC226119.4, HNRNPA1P64, PGF, NUDT9, TP53INP1, ESRP1, ITIH6, CAPRIN2, MIA-RAB4B, FYRD1, SLC25A29, TM4SF18, GOLM1, MERTK, PTP4A1, CEACAM19, DIPK2A, NRDC,
CYMP, UNC93A, FOXP4, ANAPC4, IHH, IGSF3, CTD-2046J7.1, RP11-557C9.1, SNTB1, GAS2L1P2, ARHGAP35, FAM9A, TBC1D9, BCORL1, SNRNP70, CH17-248H7.2, MAP3K9, TRIM24, ATP7B, SOS1, SCAP, VWA2, RPN2, CGN, EML5,
NKAIN1, RTL9, CCNYL1, TNRC18P1, LCN9, PDCL3P4, ZNF165, PPP4R3A, UBQLN4, CST9, ASRGL1, GPR139, RGPD6, ERBB4, MEP1A, FLRT2, OTX2, STT3A, PRPF39, MYO5C, OOSP2, TOP3B, STT3B, DOCK3, OFD1,
ISX, KLHDC2, NAP1L4P1, GRAMD4P8, CTD-2008P7.6, RGL3, NHLH2, XBP1, BRIX1P1, TSPYL2, RP11-417L14.1, SKP2, RP11-575N15.1, TCF7L1, PXDNL, CNOT11, UBE4A, RNF128, ZNF614, ZSCAN12P1, HMGB3P31, CTAGE3P, PRR36, PRKCSH, HERPUD1,
SLC1A1, CPT1B, GATA3, CAPN13, CCDC120, CNKSR1, SYT6, MTA3, PHKA2, FAM163A, LGR4, RP11-88E18.1, PSEN1, PPM1L, EDA, CNOT3, MYSM1, MVB12B, MYF6, ATP9A, GANAB, SURF4, CHKB-CPT1B, TRNP1, IDH1,
AGL, ACSL4, RP11-114H24.2, MIS12, AC013268.3, VSTM5, LGSN, NEDD4L, OCRL, UGT3A2, CBX3P6, PTPRM, RP11-560L11.1, HNRNPA1P14, BIN1, UBE2Q2, CAPN14, PVR, CDS1, PRIMA1, ZNF415, ERP29, HEPH, KIF21A, ZRANB3,
STX3, SLC9A7, ERBB3, GRIP1, SOAT2, SEMA6A, ARID1A, LL0XNC01-131B10.2, ZNF177, RPN1, ELAPOR1, SLC29A2, SLC25A36, MAST2, GGTLC3, RP11-16O13.1, EPCAM, TMEM255A, ASXL1, TXNDC11, DNASE1, TMEM41B, SCARB2, PRR12, GUSB
